# glutathione synthase complex

Organism: Candida dubliniensis CD36
Source: Gene Ontology annotations
Aspect: cellular component
Evidence codes: IEA electronic annotation

A protein complex composed of two or more polypeptide subunits, and which possesses glutathione synthase activity (catalysis of the reaction: L-gamma-glutamyl-L-cysteine + ATP + glycine = ADP + glutathione + 2 H+ + phosphate). In eukaryotes, the complex is homodimeric, in E. coli glutathione synthase exists as a tetramer, and in S. pombe the complex exists as a homodimer or a heterotetramer.

Genes annotated directly (1):
- GSH2 (glutathione synthase): part of, IEA

Identifier: GO:0036087
Synonyms: glutathione synthetase complex
Parent terms: is a catalytic complex
